DIC in newborn
Danio rerio, Alliance of Genome Resources disease annotations

Identifier: DOID:11246
Synonyms: disseminated intravascular coagulation in newborn
Parent terms: is a disseminated intravascular coagulation
Evidence codes: IEA electronic annotation

Associated genes (2):
- f3a (coagulation factor III, tissue factor a): marker via orthology, IEA based on F3 (Hsa)
- f3b (coagulation factor III, tissue factor b): marker via orthology, IEA based on F3 (Hsa)
